Transcription factor: MZF1 (myeloid zinc finger 1)
Species: Homo sapiens
Database: ChEA3 tissue library, fibroblast
Content: genes co-expressed with the factor in samples of this tissue

Co-expressed genes (300):
LENG8 MIB2 MEGF8 ZSWIM8 RP11-958N24.1 MAPK8IP3 PKD1 LAMB2 PKD1P1 ABCA2 ARAP1 CNOT12 ADCY6 CALCOCO1 SLC35E2B C15orf62 MLLT6 RP11-1212A22.1 SPEG KIFC2 PLXNB2 MAN2C1 ZFTRAF1 CICP14 DMPK
MRC2 PLXNA1 NUMA1 MAN2B1 NUCB1 ARHGEF25 TMEM259 CTIF NPIPA1 AC138969.4 CUL7 ADAM33 GAA LZTS2 TNS2 SBNO2 SLC38A10 FAM193B USP20 SH3GLB2 LRP1 LDB1 DNAJB2 DCAF8 PTPRM
AHSA2P RXRB GPSM1 INPPL1 UBXN6 TMEM129 RAB11FIP3 LTBP3 DLG4 NCKAP5L ORMDL3 EVC POFUT2 ADGRA2 FKBP10 SGSM2 ZBTB47 ANAPC2 CNTNAP1 MINK1 ZBTB22 DGKQ CIRBP SNX33 ABL1
ZBTB7B MLLT1 USF2 BTBD2 COL16A1 SH2B1 DVL3 PLXNA3 TBC1D2B MAP3K12 PLXND1 PPP1R12C H6PD TBKBP1 TNK2 TNRC18 CEP170B ACAP3 NAGLU PPP1R9B NLGN2 ARHGEF2 ZNF862 ULK1 NDST1
SLC12A4 WDTC1 ZC3H7B MAN1B1 ADAMTS10 KDM4B ZNF512B OPLAH EML3 SNRNP70 CHPF2 ZBTB4 PTK7 C1RL CYP2D8P ACADVL PHF1 FKBP8 CIC AP2A1 STIM1 HSPG2 ACIN1 EHBP1L1 CD99L2
GRINA ATP8B2 CDC42BPB SLC9A3 MOGS CAMTA2 EXOC7 RNF224 TAOK2 TBC1D9B CCNL2 MAST2 NRBP2 ARFGAP1 CHKB ST6GALNAC6 TRAF7 ARHGEF17 EPS8L2 HDAC7 RAI1 LZTR1 CSNK1G2 KHNYN CHD3
RUSF1 FBLN2 ZMIZ2 MED12 SDF4 PKD1P6 PLXNB3 CTDSP2 ZDHHC8 SEC16A CTDSP1 KIRREL1 SIX5 SVEP1 CLSTN1 EMILIN1 GOLGA8A EVI5L MICALL2 MIGA2 LLGL1 IFT140 LAMP1 IDUA CROCC
RHBDF1 VPS9D1 ATXN7L3 WDR81 HDAC10 CBX7 MYO18A PLEKHM2 CERCAM APP WDR6 ZER1 SPTAN1 LRP5 SCAP VEGFA ATG2A NFATC4 PNPLA6 TNFRSF1A GTPBP2 OGT RRBP1 ATF6B CD81
OBSL1 RALGDS CBLN3 CLCN7 PIP5K1C TMEM94 CACTIN TMEM240 ARHGEF11 ATRN MGRN1 PIP4K2B SREBF1 RFNG FHIP2B MROH1 TTC7A ANKFY1 KMT2B REPIN1 PGGHG DPP7 ZCCHC24 PPP6R2 NFE2L1
PDGFRB SCYL1 TUBGCP6 FHIP1B ZNF865 TFE3 INTS1 PI4KA TRANK1 EVL SRC PCNX3 KANK2 HDAC5 SBF1 CPSF1 PBXIP1 TMEM250 NEURL4 GIGYF1 PTPRS SERPINH1 STAT6 ZNF646 CHPF
SYMPK COL1A2 MAN2B2 SUPT5H MTCL1 RTEL1-TNFRSF6B HERC2P2 IGFBP4 KATNIP NUMBL PLEC TPCN1 PIEZO1 GRAMD4 CH17-472G23.4 BAHCC1 FLYWCH1 MGAT4B DAAM2 LAMA4 ASAP3 ARHGAP23 LAMB1 ZNF358 THBS3
MBTPS1 GBF1 PLEKHO2 ADAMTSL4 SPATA20 MICAL1 ZFP41 OSBPL5 LYNX1 PBX2 SLC39A7 CLSTN3 RGP1 KCTD11 CLIP2 SKIC2 ADAM15 CUEDC1 RBCK1 LAMC1 VASN NADSYN1 AP1G2 CUL9 KDM2A
